Compound: AMXI-5001
Species: Homo sapiens
Database: Probes & Drugs

Targets (18):
- PARP1 (poly(ADP-ribose) polymerase 1): biochemical pActivity 8.3
- PARP2 (poly(ADP-ribose) polymerase 2): biochemical pActivity 8.8
- TPI1 (triosephosphate isomerase 1): biochemical pActivity 6.0
- TUBA1A (tubulin alpha 1a): biochemical pActivity 6.0
- TUBA1B (tubulin alpha 1b): biochemical pActivity 6.0
- TUBA1C (tubulin alpha 1c): biochemical pActivity 6.0
- TUBA3C (tubulin alpha 3c): biochemical pActivity 6.0
- TUBA3E (tubulin alpha 3e): biochemical pActivity 6.0
- TUBA4A (tubulin alpha 4a): biochemical pActivity 6.0
- TUBB (tubulin beta class I): biochemical pActivity 6.0
- TUBB1 (tubulin beta 1 class VI): biochemical pActivity 6.0
- TUBB2A (tubulin beta 2A class IIa): biochemical pActivity 6.0
- TUBB2B (tubulin beta 2B class IIb): biochemical pActivity 6.0
- TUBB3 (tubulin beta 3 class III): biochemical pActivity 6.0
- TUBB4A (tubulin beta 4A class IVa): biochemical pActivity 6.0
- TUBB4B (tubulin beta 4B class IVb): biochemical pActivity 6.0
- TUBB6 (tubulin beta 6 class V): biochemical pActivity 6.0
- TUBB8 (tubulin beta 8 class VIII): biochemical pActivity 6.0
